Gene set: TG(18:0/18:3(9Z,12Z,15Z)/18:4(6Z,9Z,12Z,15Z))
Species: Homo sapiens
Database: Harmonizome dataset HMDB Metabolites of Enzymes
Link: http://www.hmdb.ca/metabolites/HMDB45310
Set type: metabolite
Association: protein-metabolite associations by manual literature curation
Measurement: association by literature curation

Genes (34):
- APOA1 (apolipoprotein A1)
- APOA4 (apolipoprotein A4)
- APOA5 (apolipoprotein A5)
- APOB (apolipoprotein B)
- APOC3 (apolipoprotein C3)
- APOE (apolipoprotein E)
- CD36 (CD36 molecule (CD36 blood group))
- CEL (carboxyl ester lipase)
- CES1 (carboxylesterase 1)
- CETP (cholesteryl ester transfer protein)
- CPT1A (carnitine palmitoyltransferase 1A)
- CPT1B (carnitine palmitoyltransferase 1B)
- CPT2 (carnitine palmitoyltransferase 2)
- DGAT1 (diacylglycerol O-acyltransferase 1)
- DGAT2 (diacylglycerol O-acyltransferase 2)
- LIPA (lipase A, lysosomal acid type)
- LIPC (lipase C, hepatic type)
- LIPE (lipase E, hormone sensitive type)
- LIPF (lipase F, gastric type)
- LIPG (lipase G, endothelial type)
- LPL (lipoprotein lipase)
- MGLL (monoglyceride lipase)
- MOGAT1 (monoacylglycerol O-acyltransferase 1)
- MOGAT2 (monoacylglycerol O-acyltransferase 2)
- MOGAT3 (monoacylglycerol O-acyltransferase 3)
- MTTP (microsomal triglyceride transfer protein)
- P4HB (prolyl 4-hydroxylase subunit beta)
- PLB1 (phospholipase B1)
- PNLIP (pancreatic lipase)
- PNLIPRP1 (pancreatic lipase related protein 1)
- PNLIPRP2 (pancreatic lipase related protein 2 (gene/pseudogene))
- PNPLA3 (patatin like domain 3, 1-acylglycerol-3-phosphate O-acyltransferase)
- PNPLA4 (patatin like domain 4, phospholipase and triacylglycerol lipase)
- SLC27A1 (solute carrier family 27 member 1)
